Organism: Mus musculus
Source: miEAA, TransmiR Transcription factors precursor

microRNAs (847):
mmu-let-7a-2, mmu-let-7b, mmu-let-7c-2, mmu-let-7e, mmu-let-7f-2, mmu-let-7g, mmu-let-7i, mmu-let-7k, mmu-mir-100, mmu-mir-101a, mmu-mir-101b, mmu-mir-101c, mmu-mir-103-1, mmu-mir-103-2, mmu-mir-106b, mmu-mir-107, mmu-mir-1187, mmu-mir-1188, mmu-mir-1190, mmu-mir-1191b, mmu-mir-1192, mmu-mir-1199, mmu-mir-12178, mmu-mir-12180, mmu-mir-12181,
mmu-mir-12184, mmu-mir-12185, mmu-mir-12186, mmu-mir-12187, mmu-mir-12188, mmu-mir-12191, mmu-mir-12192, mmu-mir-12193, mmu-mir-12194, mmu-mir-12196, mmu-mir-12197, mmu-mir-12199, mmu-mir-12200, mmu-mir-12201, mmu-mir-12202, mmu-mir-12203, mmu-mir-12205, mmu-mir-1224, mmu-mir-122b, mmu-mir-1231, mmu-mir-124-1, mmu-mir-124-2, mmu-mir-124-3, mmu-mir-1247, mmu-mir-1249,
mmu-mir-124b, mmu-mir-1258, mmu-mir-125a, mmu-mir-125b-1, mmu-mir-1264, mmu-mir-126a, mmu-mir-126b, mmu-mir-1271, mmu-mir-128-1, mmu-mir-128-2, mmu-mir-129-1, mmu-mir-129-2, mmu-mir-1291, mmu-mir-1298, mmu-mir-1306, mmu-mir-130a, mmu-mir-130b, mmu-mir-132, mmu-mir-133a-2, mmu-mir-133c, mmu-mir-135a-1, mmu-mir-135b, mmu-mir-136, mmu-mir-138-1, mmu-mir-139,
mmu-mir-140, mmu-mir-141, mmu-mir-142b, mmu-mir-143, mmu-mir-145a, mmu-mir-146b, mmu-mir-147, mmu-mir-148a, mmu-mir-148b, mmu-mir-149, mmu-mir-151, mmu-mir-152, mmu-mir-153, mmu-mir-155, mmu-mir-15a, mmu-mir-15b, mmu-mir-16-1, mmu-mir-16-2, mmu-mir-1668, mmu-mir-17, mmu-mir-182, mmu-mir-183, mmu-mir-1839, mmu-mir-1843a, mmu-mir-1843b,
mmu-mir-185, mmu-mir-186, mmu-mir-187, mmu-mir-188, mmu-mir-1892, mmu-mir-1893, mmu-mir-1894, mmu-mir-1895, mmu-mir-1896, mmu-mir-1897, mmu-mir-1898, mmu-mir-18a, mmu-mir-1901, mmu-mir-1902, mmu-mir-1903, mmu-mir-1904, mmu-mir-1906-1, mmu-mir-1907, mmu-mir-190b, mmu-mir-191, mmu-mir-1911, mmu-mir-1912, mmu-mir-192, mmu-mir-1927, mmu-mir-1928,
mmu-mir-1929, mmu-mir-1930, mmu-mir-1931, mmu-mir-1932, mmu-mir-1933, mmu-mir-1934, mmu-mir-1936, mmu-mir-1938, mmu-mir-193a, mmu-mir-193b, mmu-mir-194-2, mmu-mir-1942, mmu-mir-1943, mmu-mir-1945, mmu-mir-1946b, mmu-mir-1947, mmu-mir-1948, mmu-mir-1949, mmu-mir-1950, mmu-mir-1951, mmu-mir-1954, mmu-mir-1955, mmu-mir-1956, mmu-mir-1958, mmu-mir-195a,
mmu-mir-1960, mmu-mir-1962, mmu-mir-1963, mmu-mir-1964, mmu-mir-1966, mmu-mir-1967, mmu-mir-1968, mmu-mir-196a-1, mmu-mir-196a-2, mmu-mir-196b, mmu-mir-1970b, mmu-mir-1970c, mmu-mir-1981, mmu-mir-1982, mmu-mir-19a, mmu-mir-19b-1, mmu-mir-1b, mmu-mir-200a, mmu-mir-200b, mmu-mir-200c, mmu-mir-203, mmu-mir-203b, mmu-mir-204, mmu-mir-207, mmu-mir-20a,
mmu-mir-210, mmu-mir-211, mmu-mir-212, mmu-mir-2137, mmu-mir-2139, mmu-mir-218-1, mmu-mir-218-2, mmu-mir-219a-1, mmu-mir-219a-2, mmu-mir-219c, mmu-mir-21b, mmu-mir-22, mmu-mir-23a, mmu-mir-23b, mmu-mir-24-1, mmu-mir-24-2, mmu-mir-25, mmu-mir-26a-1, mmu-mir-26a-2, mmu-mir-26b, mmu-mir-27a, mmu-mir-27b, mmu-mir-2861, mmu-mir-28a, mmu-mir-290b,
mmu-mir-292b, mmu-mir-296, mmu-mir-297a-1, mmu-mir-297a-2, mmu-mir-297a-3, mmu-mir-297a-4, mmu-mir-297b, mmu-mir-297c, mmu-mir-298, mmu-mir-29b-2, mmu-mir-29c, mmu-mir-301b, mmu-mir-3057, mmu-mir-3058, mmu-mir-3060, mmu-mir-3062, mmu-mir-3064, mmu-mir-3065, mmu-mir-3066, mmu-mir-3067, mmu-mir-3068, mmu-mir-3069, mmu-mir-3071, mmu-mir-3073a, mmu-mir-3073b,
mmu-mir-3074-2, mmu-mir-3075, mmu-mir-3076, mmu-mir-3077, mmu-mir-3078, mmu-mir-3079, mmu-mir-3081, mmu-mir-3082, mmu-mir-3083, mmu-mir-3083b, mmu-mir-3084-1, mmu-mir-3084-2, mmu-mir-3085, mmu-mir-3086, mmu-mir-3087, mmu-mir-3088, mmu-mir-3089, mmu-mir-3091, mmu-mir-3092, mmu-mir-3093, mmu-mir-3094, mmu-mir-3095, mmu-mir-3097, mmu-mir-3098, mmu-mir-3099,
mmu-mir-30c-1, mmu-mir-30c-2, mmu-mir-30e, mmu-mir-31, mmu-mir-3101, mmu-mir-3102, mmu-mir-3103, mmu-mir-3104, mmu-mir-3106, mmu-mir-3108, mmu-mir-3109, mmu-mir-3112, mmu-mir-3113, mmu-mir-32, mmu-mir-320, mmu-mir-322, mmu-mir-326, mmu-mir-328, mmu-mir-33, mmu-mir-330, mmu-mir-331, mmu-mir-335, mmu-mir-338, mmu-mir-339, mmu-mir-340,
mmu-mir-341, mmu-mir-342, mmu-mir-343, mmu-mir-344-1, mmu-mir-344f, mmu-mir-344i, mmu-mir-345, mmu-mir-346, mmu-mir-3470a, mmu-mir-3473c, mmu-mir-3473d, mmu-mir-3473e, mmu-mir-3473f, mmu-mir-3473g, mmu-mir-3474, mmu-mir-3475, mmu-mir-34a, mmu-mir-34b, mmu-mir-34c, mmu-mir-351, mmu-mir-3535, mmu-mir-3552, mmu-mir-3569, mmu-mir-3572, mmu-mir-3618,
mmu-mir-362, mmu-mir-374b, mmu-mir-375, mmu-mir-378a, mmu-mir-378c, mmu-mir-383, mmu-mir-3960, mmu-mir-3962, mmu-mir-3967, mmu-mir-3971, mmu-mir-421, mmu-mir-423, mmu-mir-425, mmu-mir-429, mmu-mir-432, mmu-mir-434, mmu-mir-448, mmu-mir-449a, mmu-mir-449b, mmu-mir-449c, mmu-mir-455, mmu-mir-466a, mmu-mir-466b-1, mmu-mir-466b-2, mmu-mir-466b-3,
mmu-mir-466b-4, mmu-mir-466b-5, mmu-mir-466b-6, mmu-mir-466b-7, mmu-mir-466b-8, mmu-mir-466c-1, mmu-mir-466c-2, mmu-mir-466c-3, mmu-mir-466d, mmu-mir-466e, mmu-mir-466f-1, mmu-mir-466f-2, mmu-mir-466f-3, mmu-mir-466f-4, mmu-mir-466g, mmu-mir-466h, mmu-mir-466i, mmu-mir-466l, mmu-mir-466m, mmu-mir-466n, mmu-mir-466o, mmu-mir-466p, mmu-mir-466q, mmu-mir-467a-1, mmu-mir-467a-10,
mmu-mir-467a-2, mmu-mir-467a-3, mmu-mir-467a-4, mmu-mir-467a-5, mmu-mir-467a-6, mmu-mir-467a-7, mmu-mir-467a-8, mmu-mir-467a-9, mmu-mir-467b, mmu-mir-467c, mmu-mir-467d, mmu-mir-467e, mmu-mir-468, mmu-mir-483, mmu-mir-484, mmu-mir-486a, mmu-mir-486b, mmu-mir-488, mmu-mir-490, mmu-mir-491, mmu-mir-497a, mmu-mir-497b, mmu-mir-499, mmu-mir-500, mmu-mir-501,
mmu-mir-503, mmu-mir-504, mmu-mir-5046, mmu-mir-505, mmu-mir-5098, mmu-mir-5100, mmu-mir-5101, mmu-mir-5103, mmu-mir-5104, mmu-mir-5104b, mmu-mir-5107, mmu-mir-5112, mmu-mir-5113, mmu-mir-5114, mmu-mir-5116, mmu-mir-5120, mmu-mir-5121, mmu-mir-5122, mmu-mir-5123, mmu-mir-5125, mmu-mir-5126, mmu-mir-5128, mmu-mir-5129, mmu-mir-5130, mmu-mir-5131,
mmu-mir-5132, mmu-mir-5133, mmu-mir-5134, mmu-mir-5135, mmu-mir-532, mmu-mir-546, mmu-mir-551b, mmu-mir-5615-1, mmu-mir-5616, mmu-mir-5617, mmu-mir-5618, mmu-mir-5619, mmu-mir-5620, mmu-mir-5621, mmu-mir-5622, mmu-mir-5623, mmu-mir-5624, mmu-mir-5625, mmu-mir-5626, mmu-mir-5627, mmu-mir-5709, mmu-mir-5710, mmu-mir-574, mmu-mir-592, mmu-mir-598,
mmu-mir-615, mmu-mir-6236, mmu-mir-6336, mmu-mir-6339, mmu-mir-6345, mmu-mir-6347, mmu-mir-6349, mmu-mir-6352, mmu-mir-6353, mmu-mir-6359, mmu-mir-6360, mmu-mir-6361, mmu-mir-6365, mmu-mir-6367, mmu-mir-6369, mmu-mir-6371, mmu-mir-6372, mmu-mir-6374, mmu-mir-6376, mmu-mir-6377, mmu-mir-6380, mmu-mir-6384, mmu-mir-6385, mmu-mir-6387, mmu-mir-6388,
mmu-mir-6391, mmu-mir-6392, mmu-mir-6394, mmu-mir-6396, mmu-mir-6399, mmu-mir-6400, mmu-mir-6403, mmu-mir-6405, mmu-mir-6407, mmu-mir-6408, mmu-mir-6409, mmu-mir-6414, mmu-mir-6418, mmu-mir-6516, mmu-mir-652, mmu-mir-6537, mmu-mir-6538, mmu-mir-6539, mmu-mir-6540, mmu-mir-6541, mmu-mir-6546, mmu-mir-664, mmu-mir-669a-1, mmu-mir-669a-10, mmu-mir-669a-11,
mmu-mir-669a-12, mmu-mir-669a-2, mmu-mir-669a-3, mmu-mir-669a-4, mmu-mir-669a-5, mmu-mir-669a-6, mmu-mir-669a-7, mmu-mir-669a-8, mmu-mir-669a-9, mmu-mir-669b, mmu-mir-669c, mmu-mir-669d, mmu-mir-669d-2, mmu-mir-669e, mmu-mir-669f, mmu-mir-669g, mmu-mir-669h, mmu-mir-669i, mmu-mir-669j, mmu-mir-669k, mmu-mir-669l, mmu-mir-669m-1, mmu-mir-669m-2, mmu-mir-669n, mmu-mir-669o,
mmu-mir-669p-1, mmu-mir-669p-2, mmu-mir-670, mmu-mir-671, mmu-mir-672, mmu-mir-674, mmu-mir-675, mmu-mir-676, mmu-mir-6769b, mmu-mir-677, mmu-mir-678, mmu-mir-680-2, mmu-mir-681, mmu-mir-684-1, mmu-mir-686, mmu-mir-687, mmu-mir-688, mmu-mir-6896, mmu-mir-6897, mmu-mir-6898, mmu-mir-6899, mmu-mir-6900, mmu-mir-6901, mmu-mir-6902, mmu-mir-6904,
mmu-mir-6905, mmu-mir-6906, mmu-mir-6907, mmu-mir-6908, mmu-mir-6909, mmu-mir-691, mmu-mir-6910, mmu-mir-6911, mmu-mir-6912, mmu-mir-6914, mmu-mir-6915, mmu-mir-6916, mmu-mir-6917, mmu-mir-6918, mmu-mir-6919, mmu-mir-692-1, mmu-mir-692-2, mmu-mir-6920, mmu-mir-6921, mmu-mir-6922, mmu-mir-6923, mmu-mir-6924, mmu-mir-6925, mmu-mir-6926, mmu-mir-6927,
mmu-mir-6928, mmu-mir-6929, mmu-mir-693, mmu-mir-6930, mmu-mir-6931, mmu-mir-6932, mmu-mir-6933, mmu-mir-6934, mmu-mir-6935, mmu-mir-6936, mmu-mir-6937, mmu-mir-6938, mmu-mir-6939, mmu-mir-694, mmu-mir-6940, mmu-mir-6941, mmu-mir-6942, mmu-mir-6943, mmu-mir-6944, mmu-mir-6945, mmu-mir-6946, mmu-mir-6947, mmu-mir-6948, mmu-mir-695, mmu-mir-6950,
mmu-mir-6951, mmu-mir-6952, mmu-mir-6953, mmu-mir-6954, mmu-mir-6955, mmu-mir-6956, mmu-mir-6957, mmu-mir-6958, mmu-mir-6959, mmu-mir-6960, mmu-mir-6961, mmu-mir-6962, mmu-mir-6963, mmu-mir-6964, mmu-mir-6965, mmu-mir-6966, mmu-mir-6967-1, mmu-mir-6967-2, mmu-mir-6968, mmu-mir-6969, mmu-mir-697, mmu-mir-6970, mmu-mir-6971, mmu-mir-6973a, mmu-mir-6973b,
mmu-mir-6974, mmu-mir-6975, mmu-mir-6976, mmu-mir-6977, mmu-mir-6978, mmu-mir-6979, mmu-mir-698, mmu-mir-6980, mmu-mir-6981, mmu-mir-6982, mmu-mir-6984, mmu-mir-6985, mmu-mir-6986, mmu-mir-6987, mmu-mir-6988, mmu-mir-6989, mmu-mir-6990, mmu-mir-6991, mmu-mir-6992, mmu-mir-6993, mmu-mir-6994, mmu-mir-6995, mmu-mir-6996, mmu-mir-6997, mmu-mir-6998,
mmu-mir-6999, mmu-mir-700, mmu-mir-7000, mmu-mir-7001, mmu-mir-7002, mmu-mir-7003, mmu-mir-7004, mmu-mir-7005, mmu-mir-7006, mmu-mir-7008, mmu-mir-7009, mmu-mir-701, mmu-mir-7011, mmu-mir-7012, mmu-mir-7013, mmu-mir-7015, mmu-mir-7016, mmu-mir-7017, mmu-mir-7018, mmu-mir-7019, mmu-mir-702, mmu-mir-7020, mmu-mir-7021, mmu-mir-7022, mmu-mir-7023,
mmu-mir-7024, mmu-mir-7025, mmu-mir-7026, mmu-mir-7027, mmu-mir-7028, mmu-mir-7029, mmu-mir-7030, mmu-mir-7031, mmu-mir-7032, mmu-mir-7033, mmu-mir-7034, mmu-mir-7035, mmu-mir-7036a, mmu-mir-7036b, mmu-mir-7037, mmu-mir-7038, mmu-mir-7039, mmu-mir-704, mmu-mir-7040, mmu-mir-7041, mmu-mir-7042, mmu-mir-7044, mmu-mir-7045, mmu-mir-7046, mmu-mir-7047,
mmu-mir-7048, mmu-mir-7049, mmu-mir-705, mmu-mir-7050, mmu-mir-7051, mmu-mir-7052, mmu-mir-7053, mmu-mir-7054, mmu-mir-7055, mmu-mir-7056, mmu-mir-7057, mmu-mir-7058, mmu-mir-7059, mmu-mir-706, mmu-mir-7060, mmu-mir-7061, mmu-mir-7062, mmu-mir-7063, mmu-mir-7064, mmu-mir-7065, mmu-mir-7066, mmu-mir-7067, mmu-mir-7068, mmu-mir-7069, mmu-mir-707,
mmu-mir-7070, mmu-mir-7071, mmu-mir-7072, mmu-mir-7073, mmu-mir-7074, mmu-mir-7075, mmu-mir-7077, mmu-mir-7078, mmu-mir-7079, mmu-mir-708, mmu-mir-7080, mmu-mir-7081, mmu-mir-7082, mmu-mir-7083, mmu-mir-7084, mmu-mir-7085, mmu-mir-7087, mmu-mir-7088, mmu-mir-7089, mmu-mir-709, mmu-mir-7090, mmu-mir-7091, mmu-mir-7092, mmu-mir-7094-1, mmu-mir-7094-2,
mmu-mir-711, mmu-mir-7115, mmu-mir-7116, mmu-mir-7117, mmu-mir-7118, mmu-mir-7119, mmu-mir-717, mmu-mir-718, mmu-mir-719, mmu-mir-721, mmu-mir-7212, mmu-mir-7213, mmu-mir-7215, mmu-mir-7216, mmu-mir-7218, mmu-mir-7219, mmu-mir-7220, mmu-mir-7223, mmu-mir-7225, mmu-mir-7226, mmu-mir-7227, mmu-mir-7231, mmu-mir-7232, mmu-mir-7233, mmu-mir-7234,
mmu-mir-7235, mmu-mir-7236, mmu-mir-7237, mmu-mir-7240, mmu-mir-7243, mmu-mir-744, mmu-mir-7578, mmu-mir-759, mmu-mir-760, mmu-mir-761, mmu-mir-762, mmu-mir-763, mmu-mir-764, mmu-mir-7646, mmu-mir-7647, mmu-mir-7648, mmu-mir-7650, mmu-mir-7651, mmu-mir-7652, mmu-mir-7653, mmu-mir-7654, mmu-mir-7655, mmu-mir-7656, mmu-mir-7657, mmu-mir-7658,
mmu-mir-7659, mmu-mir-7660, mmu-mir-7661, mmu-mir-7662, mmu-mir-7663, mmu-mir-7664, mmu-mir-7665, mmu-mir-7666, mmu-mir-7667, mmu-mir-7669, mmu-mir-7670, mmu-mir-7671, mmu-mir-7672, mmu-mir-7674, mmu-mir-7675, mmu-mir-7676-1, mmu-mir-7676-2, mmu-mir-7677, mmu-mir-7678, mmu-mir-7681, mmu-mir-7682, mmu-mir-7687, mmu-mir-7688, mmu-mir-770, mmu-mir-7a-1,
mmu-mir-804, mmu-mir-8090, mmu-mir-8092, mmu-mir-8093, mmu-mir-8094, mmu-mir-8095, mmu-mir-8096, mmu-mir-8097, mmu-mir-8098, mmu-mir-8099-1, mmu-mir-8100, mmu-mir-8101, mmu-mir-8102, mmu-mir-8103, mmu-mir-8104, mmu-mir-8105, mmu-mir-8106, mmu-mir-8107, mmu-mir-8108, mmu-mir-8109, mmu-mir-8111, mmu-mir-8112, mmu-mir-8113, mmu-mir-8114, mmu-mir-8115,
mmu-mir-8116, mmu-mir-8118, mmu-mir-8119, mmu-mir-8120, mmu-mir-872, mmu-mir-873a, mmu-mir-874, mmu-mir-876, mmu-mir-877, mmu-mir-879, mmu-mir-9-1, mmu-mir-9-2, mmu-mir-9-3, mmu-mir-92a-1, mmu-mir-92b, mmu-mir-93, mmu-mir-935, mmu-mir-96, mmu-mir-9718, mmu-mir-9769, mmu-mir-98, mmu-mir-99b

microRNA set: Ctcf
